Gene set: Human papillomavirus type 92 E1
Species: Homo sapiens
Database: Enrichr library Virus-Host PPI P-HIPSTer 2020
Set type: human proteins that interact, or are predicted to interact, with a virus or viral protein
Resource: http://phipster.org/

Genes (30):
- YWHAZ (tyrosine 3-monooxygenase/tryptophan 5-monooxygenase activation protein zeta)
- SUMO1 (small ubiquitin like modifier 1)
- TRIM28 (tripartite motif containing 28)
- YWHAG (tyrosine 3-monooxygenase/tryptophan 5-monooxygenase activation protein gamma)
- STAT1 (signal transducer and activator of transcription 1)
- SRC (SRC proto-oncogene, non-receptor tyrosine kinase)
- YWHAE (tyrosine 3-monooxygenase/tryptophan 5-monooxygenase activation protein epsilon)
- ATM (ATM serine/threonine kinase)
- ELAVL1 (ELAV like RNA binding protein 1)
- BRCA1 (BRCA1 DNA repair associated)
- VCAM1 (vascular cell adhesion molecule 1)
- SFN (stratifin)
- TERF2 (telomeric repeat binding factor 2)
- TERF1 (telomeric repeat binding factor 1)
- NPM1 (nucleophosmin 1)
- TARS1 (threonyl-tRNA synthetase 1)
- GRB2 (growth factor receptor bound protein 2)
- CD8A (CD8 subunit alpha)
- PSMC5 (proteasome 26S subunit, ATPase 5)
- STAT3 (signal transducer and activator of transcription 3)
- YWHAB (tyrosine 3-monooxygenase/tryptophan 5-monooxygenase activation protein beta)
- CTNNB1 (catenin beta 1)
- YWHAQ (tyrosine 3-monooxygenase/tryptophan 5-monooxygenase activation protein theta)
- YWHAH (tyrosine 3-monooxygenase/tryptophan 5-monooxygenase activation protein eta)
- MDM2 (MDM2 proto-oncogene)
- UBC (ubiquitin C)
- VCP (valosin containing protein)
- TAP2 (transporter 2, ATP binding cassette subfamily B member)
- TK1 (thymidine kinase 1)
- PSMC1 (proteasome 26S subunit, ATPase 1)
